GOMF_STEROID_DELTA_ISOMERASE_ACTIVITY
Mus musculus, MSigDB 2026.2.Mm, GO molecular function

steroid Delta-isomerase activity

Exact source: GO:0004769

Members (12):
Gsta1, Gsta2, Ebp, Hsd3b5, Hsd3b6, Gsta5, Gsta3, Hsd3b3, Hsd3b4, Hsd3b1, Hsd3b2, Hsd3b9
